regulation of extracellular matrix assembly
Homo sapiens, Gene Ontology annotations

Any process that modulates the frequency, rate or extent of extracellular matrix assembly.

Identifier: GO:1901201
Parent terms: is a regulation of cellular component biogenesis; is a regulation of extracellular matrix organization
Regulates: regulates extracellular matrix assembly
Child terms with annotated genes: negative regulation of extracellular matrix assembly (11); positive regulation of extracellular matrix assembly (10)
Aspect: biological process
Evidence codes: IEA electronic annotation; IGI genetic interaction; ISS sequence or structural similarity

Genes annotated directly (4):
- TIE1 (tyrosine kinase with immunoglobulin like and EGF like domains 1): acts upstream of, ISS
- HAS2 (hyaluronan synthase 2): involved in, IEA
- NOTCH1 (notch receptor 1): involved in, ISS; IEA
- AGT (angiotensinogen): involved in, IGI with REN (has input FN1) PMID:17416596

Further genes annotated to more specific terms (19):
- SMAD4 (SMAD family member 4)
- NDRG4 (NDRG family member 4)
- MIR9-1 (microRNA 9-1)
- MIR29B1 (microRNA 29b-1)
- MIR27B (microRNA 27b)
- POPDC1 (popeye domain cAMP effector 1)
- PPARG (peroxisome proliferator activated receptor gamma)
- MIR483 (microRNA 483)
- MIR145 (microRNA 145)
- TGFBR1 (transforming growth factor beta receptor 1)
- TGFBR3 (transforming growth factor beta receptor 3)
- MIR19A (microRNA 19a)
- SMAD3 (SMAD family member 3)
- MIR19B1 (microRNA 19b-1)
- MIR98 (microRNA 98)
- RGCC (regulator of cell cycle)
- EMILIN1 (elastin microfibril interfacer 1)
- TGFB1 (transforming growth factor beta 1)
- MIR18A (microRNA 18a)
